Transcription factor: ZNF776 (zinc finger protein 776)
Species: Homo sapiens
Database: ChEA3 tissue library, osteoblast
Content: genes co-expressed with the factor in samples of this tissue

Co-expressed genes (300):
FRS2, MIB1, ATAD2B, MED13, USP34, SHPRH, SLC30A7, BLTP1, ATG2B, DMXL1, UBR2, SETX, SNX13, USP9X, DENND1B, APPBP2, WASHC4, NF1, BRWD1, TRIM33, TRIM13, PIKFYVE, ZNF417, TRAPPC8, ACAP2,
ZYG11B, SKIC3, ZNF624, TECRL, XRN1, USP45, RB1CC1, DOP1A, PIK3C2A, HECTD1, CPLANE1, VPS50, UBE4A, JMJD1C, BIRC6, ZSCAN23, ZSCAN31, VPS13B, TNKS2, ZNF436, PARGP1, RANBP2, ZNF772, B3GALNT2, ATF2,
AC092881.1, ZBED6, ZNF484, ZNF81, ZNF708, ANKRD36, ZNF652, SYDE2, ATM, MIER1, TBC1D12, ZNF221, ARHGAP12, ERCC6L2, CAND1, ZZZ3, EML4, MACF1, SMG1, ZNF638, TAOK1, OTULIN, RP11-484L7.2, HERC1, KDM5A,
N4BP2, ANKIB1, AKAP9, SPAST, SNX14, UBR5, NUFIP2, ARHGEF12, WDR7, DENND4C, RALGAPA1, ZBTB41, TTN, RNF180, ZNF548, DST, TRPM7, ZNF805, BMS1P2, JMY, VPS13D, TMEM135, OSBPL8, HMBOX1, MYO1E,
RP11-274B21.1, ATMIN, BNIP2, PALS2, CHD9, ZNF800, PTAR1, TTC34, FAM185A, RICTOR, RO60, RLIM, INO80D, ANKRD18EP, GAPVD1, ZBTB33, ZNF782, MKLN1, POFUT3, ZMYM2, CDH11, ARMCX5, CENPC, RBM12B, USP38,
HIPK3, ZXDB, TRIP12, SNRK, ZC3H11A, RP11-64D22.1, LNPEP, LRBA, SPG11, DSE, GCSAML, PHF20L1, MPDZ, FAM151B, ARFGEF1, CMTM6, TCP11L2, MON2, GPATCH2L, LCA5, TIGD1, FBXO38, AC000367.1, USP24, ANKRD36C,
TBL1XR1, VPS8, LINS1, ZNF91, ZNF510, PGBD2, PYGO1, VPS13C, KMT2C, ZBTB10, SLC39A9, LNX2, ZNF148, ATL3, MICU3, CACUL1, DPY19L1P1, ZBTB37, TOGARAM1, GPATCH2, ECPAS, ARFGEF2, DNAJC13, MGA, SNX30,
EXOC4, BRD10, BAZ2B, BMPR1A, PARG, TRAPPC11, LRIG2, ACSL3, SMAD4, TDRD3, ZNF17, GXYLT2, ADGB, RESF1, ZNF12, TMEM106B, KLHL11, RP11-113D6.10, KIAA0825, ZNF836, RIMKLBP2, MAP2K4, BACH1, NFATC3, VCPIP1,
RAB11FIP1P1, CSPP1, RNF169, MIER3, RBMS3, EPM2AIP1, ZNF549, RP11-317B17.4, DENND2C, ZNF570, DENND4A, TEX35, POU2F1, RPS4XP5, ZMYM4, DNAJB14, ZKSCAN8, PCM1, NAA30, TULP4, BBS9, CEP350, ZNF529, FBXO25, CLASP2,
CMTR2, NOTCH2, ZNF322, HAPSTR1, HELZ, CAPN7, ZNF780B, HYCC2, ZRANB1, SERAC1, ZBTB20, LMBR1, EPC1, PDS5A, HECA, SLC12A2, TET2, CDK13, PFKFB2, USP15, ZNF566, COP1, THADA, ZNF573, ITCH,
ZNF717, VWA8, ALS2, ZNF623, DGKH, STX17, ANKRD44, FBXO3, TMEM161B, SCAF11, PPP6R3, ZNF615, ZNF304, ZMYM5, CFL1P1, NBAS, BTAF1, WDFY3, DMXL2, UVRAG, ITSN2, RP11-792A8.3, ZNF613, CUL5, TPP2,
ASB7, CD160, CSNK1G3, MCM9, PHB1P6, TANGO6, KANSL1L, HACE1, CEP85L, SEC31A, SCYL3, GOLGA2P11, MORC3, RP11-462D18.2, SMG1P1, ELK4, HSPD1P11, IARS1, ZNF555, SMG1P3, FBXL4, HEATR5B, AFF4, VPS54, GGNBP1
